ula-Ascorbate iModulon
Salmonella enterica Typhimurium LT2, iModulonDB, dataset core

Category: Uncharacterized
Method: independent component analysis of an RNA expression compendium
Expression variance explained: 0.47%

Member genes:
- STM2340: putative transketolase [Carbohydrate transport and metabolism]
- STM2341: putative transketolase [Carbohydrate transport and metabolism]
- STM2342: putative inner membrane protein [Function unknown]
- STM2343: putative cytoplasmic protein [Carbohydrate transport and metabolism]
- STM2344: putative phosphotransferase system [Carbohydrate transport and metabolism]
